trimipramine
Homo sapiens, DSigDB

Evidence: ChEMBL activity

Targets (2):
- DRD1 (dopamine receptor D1): Potency 1412.5 nM
- CBX1 (chromobox 1): Potency 28183.8 nM
